# combined oxidative phosphorylation deficiency 36

Organism: Xenopus laevis
Source: Alliance of Genome Resources disease annotations
Evidence codes: IEA electronic annotation

A combined oxidative phosphorylation deficiency that has material basis in homozygous or compound heterozygous mutation in the MRPS2 gene on chromosome 9q34.3.

Associated genes (2):
- mrps2.S (mitochondrial ribosomal protein S2 S homeolog): implicated via orthology, IEA based on MRPS2 (Hsa)
- mrps2.L (mitochondrial ribosomal protein S2 L homeolog): implicated via orthology, IEA based on MRPS2 (Hsa)

Identifier: DOID:0111482
Synonyms: COXPD36; MRPS2-RELATED CONDITION
Parent terms: is a autosomal recessive disease; is a combined oxidative phosphorylation deficiency
